Organism: Escherichia coli K-12
Source: Gene Ontology annotations
Aspect: molecular function
Evidence codes: EXP inferred from experiment; IEA electronic annotation

Genes annotated directly (1):
- waaL: enables, EXP PMID:21983211; EXP PMID:30047569; IEA

GO term: O-antigen ligase activity
Catalysis of the reaction: a lipid-linked O antigen + a lipid A-core oligosaccharide = a lipopolysaccharide + a polyisoprenyl diphosphate.
Identifier: GO:0008754
Parent terms: is a glycosyltransferase activity
